GO term: mitochondrial ribosome
Species: Danio rerio
Database: Gene Ontology annotations
Description: A ribosome found in the mitochondrion of a eukaryotic cell; contains a characteristic set of proteins distinct from those of cytosolic ribosomes.
Identifier: GO:0005761
Parent terms: is a organellar ribosome; part of mitochondrial matrix
Child terms with annotated genes: mitochondrial large ribosomal subunit (23); mitochondrial small ribosomal subunit (10)
Aspect: cellular component
Evidence codes: IBA biological aspect of ancestor; IEA electronic annotation

Genes annotated directly (3):
- mrpl57 (mitochondrial ribosomal protein L57): is active in, IBA | located in, IEA
- mrpl47 (mitochondrial ribosomal protein L47): located in, IEA
- mrps15 (mitochondrial ribosomal protein S15): located in, IEA

Further genes annotated to more specific terms (31):
- mrpl1 (mitochondrial ribosomal protein L1)
- mrpl10 (mitochondrial ribosomal protein L10)
- mrpl12 (mitochondrial ribosomal protein L12)
- mrpl14 (mitochondrial ribosomal protein L14)
- mrpl15 (mitochondrial ribosomal protein L15)
- mrpl16 (mitochondrial ribosomal protein L16)
- mrpl2 (mitochondrial ribosomal protein L2)
- mrpl23 (mitochondrial ribosomal protein L23)
- mrpl24 (mitochondrial ribosomal protein L24)
- mrpl3 (mitochondrial ribosomal protein L3)
- mrpl32 (mitochondrial ribosomal protein L32)
- mrpl34 (mitochondrial ribosomal protein L34)
- mrpl36 (mitochondrial ribosomal protein L36)
- mrpl4 (mitochondrial ribosomal protein L4)
- mrpl41 (mitochondrial ribosomal protein L41)
- mrpl42 (mitochondrial ribosomal protein L42)
- mrpl44 (mitochondrial ribosomal protein L44)
- mrpl49 (mitochondrial ribosomal protein L49)
- mrpl51 (mitochondrial ribosomal protein L51)
- mrpl52 (mitochondrial ribosomal protein L52)
- mrpl54 (mitochondrial ribosomal protein L54)
- mrpl55 (mitochondrial ribosomal protein L55)
- mrps10 (mitochondrial ribosomal protein S10)
- mrps12 (mitochondrial ribosomal protein S12)
- mrps18a (mitochondrial ribosomal protein S18A)
- mrps24 (mitochondrial ribosomal protein S24)
- mrps26 (mitochondrial ribosomal protein S26)
- mrps31 (mitochondrial ribosomal protein S31)
- mrps34 (mitochondrial ribosomal protein S34)
- mrps35 (mitochondrial ribosomal protein S35)
- mrps7 (mitochondrial ribosomal protein S7)
